trachea
Homo sapiens, TISSUES (Jensen lab), knowledge channel; confidence from 1 to 5

1: The cartilaginous and membranous tube descending from the larynx and branching into the right and left main bronchi. It is kept patent by a series of about twenty transverse horseshoe-shaped cartilages. Called also windpipe. 2: One of a system of minute tubes ramifying throughout the body of a terrestrial arthropod and delivering air to the tissues. Called also tracheal tubule.

Identifier: BTO:0001388
Parent terms: is a respiratory system
Child terms with annotated genes: tracheal epithelium (3)
Aspect: BrendaTissueOBO

Genes annotated directly: confidence 4, UniProtKB-RC (506):
MUC5AC, ATP5F1C, PPP2R2A, NBEAL1, LARP4B, LIMS1, PTGFR, ARL6, PLEKHB1, TIRAP, SLC23A2, CYBRD1, GPR155, MARVELD2, ALKBH8, UTP23, B3GALT5, NUDCD2, NUP43, NPNT, PEX13, TBC1D22B, TMEM237, USP6NL, EDIL3,
STRN3, CHRFAM7A, ZNF493, ATXN2, SLC39A8, DRC3, RGS4, ZMYND8, C1orf116, CFAP221, MRPL27, RBM18, CFAP47, CD109, RPS6KB1, MRRF, SNX18, PDIK1L, GULP1, CRACR2A, NXF1, GAB3, KITLG, PIAS1, TRAF6,
SBSPON, ZBTB11, UBR3, GBP6, SCNN1A, JARID2, C1QTNF7, TNFRSF19, CDHR2, CD302, CEBPG, AREL1, ABCD2, SPIN3, CIAO2A, RAB37, RBMX2, SH2D3A, MTMR6, CLDN22, IREB2, KCNT2, ZFYVE26, NUDT12, ALDH3A2,
BPIFA1, CREB5, TCF12, HDAC9, PSMA5, SHOC2, ZNF615, DCTN1, GATAD1, PCSK1, GRAMD1C, IL6R, LZIC, EIF3M, MPZL3, COPS7B, SQSTM1, NR5A2, BPIFB2, PDXDC1, KLF9, TAF2, API5, PLD5, CCDC78,
DCAF12, ANKRD26, SLC16A14, GABRP, ATP6V1D, TRPS1, TMEM45B, DIPK2A, MANBAL, CRKL, ME2, GNAI1, DPP9, DIS3, KRI1, CPNE3, RAB29, TXNRD1, SLC2A1, DCUN1D1, TNFAIP3, SPIN1, ST6GAL1, SLC25A17, ATP12A,
ZBTB25, CDKAL1, VKORC1L1, TMEM79, ANKFY1, MOB4, SLC39A6, TC2N, FLT1, PRKACB, PARP9, B2M, DLG3, UTY, NCKAP1, ITCH, PPIP5K1, SLC60A1, ASPH, MMS19, MASP1, FHL5, FRMD8, SOX5, SMAP2,
ADIPOR2, MARCHF7, CD28, BAG4, RPL37, MAP2K3, TMEM184A, ETFA, GADL1, GK5, ETV1, XIRP1, RBM4, MAPRE2, ZNF597, AIF1L, DUOX1, GPC4, UBXN4, PPIA, SLC35A2, DNAJA4, NOS3, FAM114A1, IL15RA,
ADH7, LGI1, CDHR3, SDR16C5, RFWD3, MATN1, CDC40, CCDC39, PRSS23, FNDC3B, FA2H, FZD4, HGSNAT, CRNKL1, PNPLA7, PFKFB2, CHFR, CRISPLD1, ARF6, CYP4F3, MFAP1, BCAT1, CARF, CRB3, NEK10,
VEGFC, PCNT, SLC19A2, TOM1L1, GALNT2, RNF138, PRPSAP2, CDC50A, CADPS2, EDNRA, TM4SF18, SAMHD1, DMBT1, ECE1, OS9, TMCO1, F11R, TACR2, PAFAH1B2, ZNF655, PRORP, PHC2, VGLL4, ARHGAP39, TRAPPC11,
HP1BP3, KIF23, SEC22A, AKAP19, DNAH2, SLC30A7, MGAT4A, LAD1, PTK2, GRHL1, EPS15, PTGR3, SMCHD1, CIPC, CCNT2, KDM4C, ZNF561, TINAGL1, RHOBTB2, NEDD4, COL21A1, TECPR1, IL5RA, UBXN2B, GATD1,
CLIC2, FEM1C, MTNAP1, TMEM243, RPS4Y1, PARP14, UFC1, DEFB103B, ZNF33A, TSGA10, PEX1, RNF34, MACC1, STAM2, OAS2, CCPG1, MOGAT2, MAPK6, BCAP31, CALCRL, OSBPL10, LCP2, RBM14-RBM4, CMTR2, CHURC1,
IRF2, SGCD, FMO5, HYOU1, SLC22A5, SCYL2, DPY19L3, UGCG, VAV3, HINT3, ACBD3, TRIM14, DNAI4, MFN1, PRMT9, CANX, ALS2CL, RRP7A, PTGS1, MYO1C, MEOX2, ANXA8L1, SLC16A5, ARCN1, FECH,
PIP, H2BC15, SLC30A6, MCMDC2, NRIP2, IL2RB, FOXA1, KIAA0753, ATG14, CXCL17, BTLA, TBC1D8, ZDHHC21, CD200R1, LTF, ELF1, ZG16B, ZBTB41, C6orf58, ZNF555, GAS7, MCAM, ST8SIA4, IL33, KIT,
CRISP3, RSU1, GJB4, GALNT4, TRPM4, EDC4, WWC3, POLK, OSBPL6, STOML2, GRAMD2B, THTPA, MARS2, TOP3A, ZNF844, PFKFB3, TMEM71, C5AR2, GBA2, ABI3BP, H0YGG7_HUMAN, ATP6V0A4, RERG, SLC44A3, ARHGAP5,
NUP160, PDGFD, CA12, CCDC25, UAP1L1, CYP4X1, ZNF283, CDH19, CDK17, ARSK, METAP1, ANKMY1, NUMB, SPATA18, PUM2, EPN3, PRKAA1, RRM2B, PIGL, SERPINB3, AP4S1, POFUT3, SRP54, PIK3C2A, PIGK,
VAC14, TDRD1, SRSF3, GFRA1, PROS1, ERO1A, SLC30A5, H2AC6, MORC3, ZC3H14, GPD2, SEMA3E, ATP1A4, EHF, ATXN7, SOX13, DDX42, GZF1, MECOM, RPRD1A, RAB39A, SACK1D, SLC5A1, STOML3, TLCD5,
PCDHB13, ZC3H7B, SP3, DMGDH, DCTN5, MINDY1, NCEH1, MCC, HHAT, ZNF461, PHF8, MKS1, SCAF4, DAGLB, CLCN3, MYSM1, WDR4, TBC1D4, EMB, ALG13, SLITRK6, SLC28A3, GLG1, CCR2, CTH,
SNX31, UGT2A1, MED6, DCAF11, KCNAB1, KDM7A, DTHD1, CYP4F2, KCTD20, IGFBP7, GHITM, PDGFRA, TCN1, WWP2, RBL2, NUDT4, FAM86B1, RAPGEF4, ATRN, ZSCAN2, PPP2R3A, SEC22C, TP53INP1, ENTPD1, HABP2,
KCNK5, FCRL3, ASB14, YIPF6, ZNF438, DGCR2, RNF145, ACOX1, PRR4, STAU1, ZNF619, ZNG1A, SUSD1, DEFB103A, SLC15A2, NR4A1, MSI2, ABCB9, CELF1, ZKSCAN4, RASSF6, TOP1, NAMPT, IARS1, DDI2,
ZSCAN9, TSLIG2, OGDH, HPS4, RAD9A, VRK3, TSPAN31, TLE3, PHF20, AQP3, ARF3, MAP3K7, BCL2L14, SLC11A2, ENOSF1, STATH, SMARCD2, DNAI1, HSD17B13, RBMS3, SSR3, GART, TPT1, VWA3A, SP7,
SMPDL3B, PLEKHG7, CBLB, ZNF17, FKBP9, EPS8
